Kinase: CSNK2A3 (casein kinase 2 alpha 3)
Species: Homo sapiens
Database: KEA3, ARCHS4.coexp library
Content: genes co-expressed with the kinase across public RNA-seq samples

Co-expressed genes (300):
AAAS, ABHD17AP1, ACTL6B, ACYP1, AHCYP8, ALYREF, ANP32CP, AP1S1, ASCL1, ATF4P4, ATP5F1BP1, ATP5F1E, ATP5MC2P1, ATP5ME, BAG2, BCAS2, BCL7C, BMPR1AP2, BRD1, BRK1, BTF3L4P2, BTF3P7, CAAP1, CBX3P1, CBX3P9,
CBX4, CCZ1B, CDC42P6, CDKN3, CENPQ, CHCHD3P1, CHCHD3P3, CHMP4BP1, CLTA, COPRS, COPS6, COX16, COX5BP1, CST9, CTAGE1, CYCSP12, DAP, DDI2, DLG4, DNAJC19, DPM1, DSCC1, ECI1, EEF1A1P10, EEF1A1P12,
EEF1A1P15, EEF1A1P16, EEF1A1P17, EEF1A1P24, EEF1A1P25, EEF1A1P27, EEF1B2P2, EIF4A1P10, EIF4A1P6, EIF5AP4, ENTR1P1, ENTR1P2, ENY2, ERP29P1, EXOSC3, FAM120C, FAM86B2, FDX1P1, FTH1P20, GAPDHP63, GCOM1, GLO1, GOLGA8H, GOLGA8Q, GTF2F1,
GTF2H2C, GUSB, H1-4, H1-5, H2AC14, H2AC15, H2AC16, H2AC20, H2AC21, H2AC4, H2AC7, H2BC10, H2BC11, H2BC18, H2BC4, H3-5, H3C10, H3C12, H3C13, H3C7, H4C14, H4C5, H4C6, H4C8, HIGD1AP14,
HIGD1AP4, HMGA1P6, HMGB1P10, HMGB2P1, HMGB3P31, HMGB3P6, HMGN2P16, HMGN2P28, HNRNPA1L2, HNRNPA1P19, HNRNPCL1, HNRNPCL2, HNRNPCL4, HNRNPH1P2, HNRNPH1P3, HNRNPKP4, HNRNPLP1, HNRNPU, HPRT1, HSP90AB2P, HSP90AB3P, HSPB1, HSPD1P2, HYPK, IFIT1,
IFIT1B, IL23A, IL9R, IMPDH1P4, KAT14, KATNAL1, KCNC1, KCNQ3, KRABD5P1, KRT18P8, KRT8P10, KRT8P13, LINGO1, MAGEA2B, MAML3, MAP1LC3B2, MCTS1, MRPL35P3, MRPL36, MRPL39, MRPL4, MRPS28, MSNP1, MTATP6P11, MTHFD2P5,
MXRA5Y, MYH15, MYL12B, NACA2, NAF1, NAMPTP1, NBPF15, NBPF9, NDUFB1, NDUFB9, NDUFC1, NME1, NOMO3, NPM1P43, NPM1P8, NUCLEOLINP2, NUFIP1P1, NUS1P1, OR10T2, OR11G2, OR2A14, OR2V2, OR51V1, OR5B17, OR5B3,
OR8A1, OR8A3P, OXCT2P1, PA2G4P1, PABPC3, PAICSP2, PCGF7P, PDIA3P1, PDZK1P1, PGK1P2, POMP, POTEKP, POTEM, PPIAP19, PPID, PRDX1P1, PRKAG1, PRKAR1AP1, PRR13, PSAT1P2, PSMC3IP, PSMD10P3, PTBP1, PTBP2, QTRT2,
RAB43P1, RAF1P1, REXO1L8P, RHEB, RNF114, RNF121, RPA2P2, RPGR, RPL10A, RPL10L, RPL18P13, RPL23AP91, RPL24P8, RPL26P30, RPL29P24, RPL32P28, RPL34P33, RPL4P3, RPL4P4, RPL5P18, RPL7P5, RPLP0P6, RPLP2, RPP21, RPS15AP25,
RPS15AP9, RPS20P21, RPS20P25, RPS23P7, RPS4XP21, RPS4XP6, RPS7P4, RPS8P3, RPSAP15, RPSAP25, RPSAP28, RPSAP31, RUMY3, RUNX1, RUNX3, SCDP1, SCN1A, SCN1B, SCN2B, SCN3A, SCN4B, SCN8A, SDHDP2, SERBP1P6, SETP22,
SIGLEC22P, SINHCAFP1, SLC16A1P1, SLC38A6, SLX9, SNRPGP8, SPA17P1, SPANXD, SPATA31E3P, SPTBN4, SSU72L2, ST20, ST20-MTHFS, SUCLG2P2, TAS2R3, TBCC, TEKT4, TERF1P4, TGIF1, THAP12P7, TIMM10, TIPIN, TLR10, TMED2, TMEM238,
TNRC18P3, TUBBP1, TVP23C-CDRT4, TYMS, UBBP1, UBE2I, UBE2NP1, ULBP3, UQCRHL, USP17L12, USP17L13, USP17L15, USP17L16P, USP17L17, USP17L19, USP17L21, USP46, VKORC1, VN1R17P, YTHDF2P1, YWHAEP1, YWHAEP5, ZMYND19, ZNF735, ZNF849P
